# translation release factor activity, codon specific

Organism: Homo sapiens
Source: Gene Ontology annotations
Aspect: molecular function
Evidence codes: IBA biological aspect of ancestor; IDA direct assay; IEA electronic annotation

A translation release factor that is specific for one or more particular termination codons; acts at the ribosomal A-site and require polypeptidyl-tRNA at the P-site.

Genes annotated directly (3):
- ETF1 (eukaryotic translation termination factor 1): enables, IBA
- MTRF1 (mitochondrial translation release factor 1): enables, IDA (has input MT-CO1; part of mitochondrial translational termination) PMID:36302763; IDA (has input MT-CO1; part of mitochondrial translational termination) PMID:36596788; IDA (has input MT-CO1; has input MT-ND6; part of mitochondrial translational termination; occurs in mitochondrion) PMID:37141370; IEA
- MTRF1L (mitochondrial translation release factor 1 like): enables, IDA PMID:17803939; IDA PMID:33878294; IEA

Identifier: GO:0016149
Parent terms: is a translation release factor activity
